Organism: Rattus norvegicus
Source: Rat Genome Database disease ontology annotations
Evidence codes: IEP expression pattern; ISO sequence orthology

Genes annotated directly (8):
- Myh9 (myosin, heavy chain 9): ISO PMID:22313957
- Agtr2 (angiotensin II receptor, type 2): ISO PMID:2
- Notch4 (notch receptor 4): IEP PMID:20706108
- Agtr1a (angiotensin II receptor, type 1a): ISO PMID:2
- Mtor (mechanistic target of rapamycin kinase): ISO PMID:23678040
- Egf (epidermal growth factor): ISO PMID:19357719
- Nphs1 (NPHS1 adhesion molecule, nephrin): treatment, ISO PMID:17229913; ISO PMID:19188342
- Hp (haptoglobin): ISO PMID:19279121

Disease: AIDS-Associated Nephropathy
Renal syndrome in human immunodeficiency virus-infected patients characterized by nephrotic syndrome, severe proteinuria, focal and segmental glomerulosclerosis with distinctive tubular and interstitial changes, enlarged kidneys, and peculiar tubuloreticular structures. The syndrome is distinct from heroin-associated nephropathy as well as other forms of kidney disease seen in HIV-infected patients.
Identifier: DOID:9008782
Synonyms: AIDS Associated Nephropathies; AIDS Nephropathies; AIDS Nephropathy; HIV Associated Nephropathies; HIV Associated Nephropathy; HIV Related Nephropathies
Parent terms: is a kidney disease; is a acquired immunodeficiency syndrome
